Gene set: Tick-borne encephalitis
Species: Homo sapiens
Database: Enrichr library Rare Diseases GeneRIF ARCHS4 Predictions
Set type: genes associated with a disease
Resource: https://www.ncbi.nlm.nih.gov/gene/about-generif

Genes (200):
ABCD1, ABTB2, ACOD1, ACSL1, ADA2, ADGRE2, ADORA2A, ADPRH, AMPD3, APOBEC3A, APOL2, APOL3, APOL6, BATF2, BCL2A1, BCL3, C1QA, C1QC, C3AR1, CASP5, CCL3, CCL3L3, CCR1, CCR5, CCRL2,
CD163, CD274, CD4, CD40, CD68, CD80, CEBPB, CLCF1, CMPK2, COXFA4L3, CREG1, CTSB, CTSZ, CXCL10, CXCL11, CXCL3, CYP27B1, DDX60L, DHX58, DRAM1, DTX3L, DUSP5, EHD1, EMILIN2, EPSTI1,
FCAMR, FCER1G, FCGRT, FFAR3, FLVCR2, FOLR2, FPR3, FTL, GBP1, GBP2, GBP4, GCH1, GPR132, GPR84, GRAMD1A, GRN, HAPLN3, HCK, HELZ2, HERC6, ICAM1, IER3, IFI30, IFI35, IFI44,
IFI6, IFIH1, IFIT1, IFIT2, IFIT3, IFNB1, IFNGR2, IL10, IL10RA, IL15RA, IL1B, IL1RN, IL27, IRAK2, IRF1, IRF5, IRF7, ISG15, ISG20, KMO, LACTB, LAP3, LGALS9, LGMN, LILRA3,
LILRB1, LILRB2, LILRB4, LILRB5, LITAF, MAN2B1, METRNL, MGAT1, MMP19, MOB3C, MSC, MX1, MX2, N4BP1, NCF2, NEURL3, NFKB1, NFKB2, NFKBIE, NINJ1, NIPAL4, NOD2, NPL, OAS1, OAS2,
OAS3, OASL, OGFR, OSCAR, P2RX7, PARP10, PARP12, PARP14, PFKFB3, PIK3AP1, PIK3R5, PILRA, PIM3, PLAUR, PLEKHO1, PLSCR1, PML, PSAP, PTGS2, PTPN1, RAB7B, RASL11A, RELB, RGL1, RIGI,
RIPK1, RNASE1, RNF19B, RSAD2, SAMD9, SAMD9L, SBNO2, SHFL, SIGLEC1, SIRPA, SLAMF1, SLAMF7, SLC15A3, SLC2A6, SLC43A2, SOCS1, SOCS3, SOD2, SPHK1, SPSB1, SQOR, SRC, STAB1, STAT1, STAT2,
STAT5A, STX11, TAP1, TFEC, TICAM1, TLR2, TNF, TNFAIP2, TNFAIP8, TNFRSF1B, TNFSF10, TNFSF9, TNIP1, TNIP3, TOM1, TRAF1, TRIM22, TRIM25, TRIP10, TYMP, TYROBP, UNC93B1, USP18, ZC3H12A, ZNFX1
